Relations of Homo sapiens SPTBN4 in MSigDB transcription factor motif sets, through Pathway Commons

SPTBN4 has its expression controlled by E4F1; GATA1; GCM1; GTF3A; JUN; MAFG; MAZ; NFE2L2; NR1H3; PAX2; PAX4; SP1; TP53.